LINC00862
Homo sapiens, Enrichr library lncHUB lncRNA Co-Expression

Set type: genes whose expression correlates most with the named gene across public RNA-seq samples
Resource: https://amp.pharm.mssm.edu/lnchub/

Genes (100):
- ADAM20 (ADAM metallopeptidase domain 20)
- ADPRHL1 (ADP-ribosylhydrolase like 1)
- AHCTF1 (AT-hook containing transcription factor 1)
- ALMS1 (ALMS1 centrosome and basal body associated protein)
- ANGEL2 (angel homolog 2)
- ANKRD26 (ankyrin repeat domain 26)
- ANKRD30A (ankyrin repeat domain 30A)
- ANKRD30B (ankyrin repeat domain 30B)
- ANKRD36 (ankyrin repeat domain 36)
- ANKRD36B (ankyrin repeat domain 36B)
- ANKRD36C (ankyrin repeat domain 36C)
- ASH1L (ASH1 like histone lysine methyltransferase)
- ATXN7 (ataxin 7)
- BDP1 (BDP1 general transcription factor IIIB subunit)
- BIRC6 (baculoviral IAP repeat containing 6)
- BLTP1 (bridge-like lipid transfer protein family member 1)
- BRWD1 (bromodomain and WD repeat domain containing 1)
- C2CD3 (C2 domain containing 3 centriole elongation regulator)
- C5orf63 (chromosome 5 open reading frame 63)
- CCDC7 (coiled-coil domain containing 7)
- CD79B (CD79b molecule)
- CDR1 (cerebellar degeneration related 1)
- CEP350 (centrosomal protein 350)
- CHML (CHM like Rab escort protein)
- CLMN (calmin)
- CLSTN2 (calsyntenin 2)
- DEFB108B (defensin beta 108B)
- DNAH14 (dynein axonemal heavy chain 14)
- ESR1 (estrogen receptor 1)
- EYS (EGF-like photoreceptor maintenance factor)
- GARIN6 (golgi associated RAB2 interactor family member 6)
- GDAP2 (ganglioside induced differentiation associated protein 2)
- GON4L (gon-4 like)
- GPR18 (G protein-coupled receptor 18)
- GPR52 (G protein-coupled receptor 52)
- GREB1L (GREB1 like retinoic acid receptor coactivator)
- HEATR1 (HEAT repeat containing 1)
- IFNA5 (interferon alpha 5)
- IFNA6 (interferon alpha 6)
- INPP4B (inositol polyphosphate-4-phosphatase type II B)
- KIAA0825 (KIAA0825)
- KIAA1328 (KIAA1328)
- KMT2C (lysine methyltransferase 2C)
- LDLRAD4 (low density lipoprotein receptor class A domain containing 4)
- LGALS8 (galectin 8)
- LPGAT1 (lysophosphatidylglycerol acyltransferase 1)
- MIPOL1 (mirror-image polydactyly 1)
- MTRNR2L12 (MT-RNR2 like 12 (pseudogene))
- NBPF10 (NBPF member 10)
- NBPF14 (NBPF member 14)
- NBPF19 (NBPF member 19)
- NBPF26 (NBPF member 26)
- NBPF9 (NBPF member 9)
- NOTCH2NLA (notch 2 N-terminal like A)
- OCLM
- ODR4 (odr-4 GPCR localization factor homolog)
- OR13G1 (olfactory receptor family 13 subfamily G member 1)
- OR14A2 (olfactory receptor family 14 subfamily A member 2)
- OR14K1 (olfactory receptor family 14 subfamily K member 1)
- OR6F1 (olfactory receptor family 6 subfamily F member 1)
- OR9A2 (olfactory receptor family 9 subfamily A member 2)
- PBX1 (PBX homeobox 1)
- POTEF (POTE ankyrin domain family member F)
- POTEI (POTE ankyrin domain family member I)
- POU5F2 (POU domain class 5, transcription factor 2)
- RAB3GAP2 (RAB3 GTPase activating non-catalytic protein subunit 2)
- RALGPS2 (Ral GEF with PH domain and SH3 binding motif 2)
- RAPH1 (Ras association (RalGDS/AF-6) and pleckstrin homology domains 1)
- RC3H1 (ring finger and CCCH-type domains 1)
- RNF169 (ring finger protein 169)
- RO60 (Ro60, Y RNA binding protein)
- SCYL3 (SCY1 like pseudokinase 3)
- SHANK2 (SH3 and multiple ankyrin repeat domains 2)
- SLFN12L (schlafen family member 12 like)
- SLX4IP (SLX4 interacting protein)
- SPICE1 (spindle and centriole associated protein 1)
- STH (saitohin)
- TAS2R3 (taste 2 receptor member 3)
- TAS2R30 (taste 2 receptor member 30)
- TASOR2 (transcription activation suppressor family member 2)
- TOR1AIP2 (torsin 1A interacting protein 2)
- TTC13 (tetratricopeptide repeat domain 13)
- TTC6 (tetratricopeptide repeat domain 6)
- USF3 (upstream transcription factor family member 3)
- VPS13B (vacuolar protein sorting 13 homolog B)
- WDR26 (WD repeat domain 26)
- ZBED6 (zinc finger BED-type containing 6)
- ZBTB37 (zinc finger and BTB domain containing 37)
- ZBTB41 (zinc finger and BTB domain containing 41)
- ZC3H11A (zinc finger CCCH-type containing 11A)
- ZCCHC2 (zinc finger CCHC-type containing 2)
- ZKSCAN1 (zinc finger with KRAB and SCAN domains 1)
- ZNF236 (zinc finger protein 236)
- ZNF281 (zinc finger protein 281)
- ZNF407 (zinc finger protein 407)
- ZNF587B (zinc finger protein 587B)
- ZNF678 (zinc finger protein 678)
- ZNF782 (zinc finger protein 782)
- ZNF805 (zinc finger protein 805)
- ZNG1E (Zn regulated GTPase metalloprotein activator 1E)
